# Su(H) (Suppressor of Hairless)

Organism: Drosophila melanogaster
Source: GTRD 18.06
Method: at least one ChIP-seq meta-cluster of the factor in the promoter, -1000 to +100 bp from the transcription start site

Bound genes (892):
14-3-3zeta, a, AANATL7, abd-A, Ac78C, Acat2, ACC, Ace, Acsf2, Acsl, Act5C, Adf1, ago, AGO1, Agpat4, Ak3, al, Alg3, Alh, alien, Alk, Alp12, alpha-Est10, amon, Amun,
aos, ap, Aprt, apt, aralar1, Asph, asRNA:CR43257, asRNA:CR43629, asRNA:CR44429, asRNA:CR44512, asRNA:CR44866, asRNA:CR45121, asRNA:CR45132, asRNA:CR45134, asRNA:CR45135, asRNA:CR45143, asRNA:CR45629, asRNA:CR45868, asRNA:CR45928, ATP7, Atpalpha, Awh, axed, Axs, B4,
bab2, Bacc, bark, beat-Ia, betaTub97EF, bi, bin3, bip1, Blimp-1, blot, BNIP3, bnl, BobA, bol, Boot, brat, Brd, brk, brwl, btd, btsz, bun, Bx, by, Ca-Ma2d,
Cad86C, CadN, CAH3, CalpA, cana, CAP, caps, caup, Cdc37, CG10019, CG10098, CG10347, CG10365, CG10479, CG10602, CG10660, CG10947, CG1146, CG11658, CG11825, CG12290, CG12299, CG12402, CG12643, CG1265,
CG12698, CG12730, CG1275, CG12768, CG12769, CG12828, CG12895, CG13004, CG13085, CG13124, CG13252, CG13501, CG13506, CG13631, CG13895, CG13907, CG13917, CG13921, CG13937, CG14053, CG14100, CG14253, CG14304, CG14339, CG14434,
CG14478, CG14502, CG14762, CG14990, CG15019, CG15211, CG15717, CG15743, CG15771, CG1607, CG1635, CG16779, CG17328, CG17544, CG17646, CG17778, CG17834, CG17896, CG17982, CG1806, CG18549, CG18661, CG2246, CG2865, CG2889,
CG2930, CG2962, CG2991, CG30089, CG3036, CG3097, CG31038, CG31140, CG31145, CG31230, CG31279, CG31522, CG31523, CG31729, CG31808, CG32037, CG32264, CG32369, CG3253, CG3277, CG33144, CG33155, CG33169, CG33170, CG33474,
CG3349, CG34007, CG34126, CG34164, CG34253, CG34347, CG3638, CG3788, CG3829, CG3919, CG3961, CG4049, CG42524, CG42637, CG4267, CG42673, CG42747, CG4297, CG43051, CG43658, CG43693, CG43736, CG44838, CG4496, CG45218,
CG45544, CG46306, CG46309, CG46310, CG46315, CG46319, CG46321, CG4733, CG4829, CG5001, CG5098, CG5535, CG5757, CG5946, CG5953, CG6044, CG6163, CG6225, CG6231, CG6424, CG6465, CG6592, CG6656, CG6833, CG6867,
CG6983, CG7029, CG7582, CG7656, CG7737, CG7884, CG7985, CG8034, CG8079, CG8132, CG8249, CG8414, CG8861, CG8892, CG8929, CG9004, CG9114, CG9171, CG9331, CG9399, CG9547, CG9663, CG9743, CG9760, CG9921,
CG9932, chb, Chc, CheB93b, cher, CHES-1-like, chic, CHMP2B, chrb, Chro, Chsy, cic, ckn, Cln7, clu, cnc, CngA, comm, comm2, corto, COX5A, cpo, Cpr, CR43158, CR45716,
CrebA, CrebB, croc, crol, ct, ctrip, cv-c, CycE, D, dachs, Dad, dally, dap, dar1, dbr, Dek, Dfd, Dgk, Dh44-R2, Dhit, dikar, disco, disco-r, Dlc90F, dlg1,
Dll, DnaJ-H, dnc, Doc3, DopEcR, Dp1, Dpit47, dpp, Dr, Drat, Drgx, ds, Dscam1, Dsp1, dsx, dve, Dyro, Dys, E(spl)m2-BFM, E(spl)m3-HLH, E(spl)m4-BFM, E(spl)m5-HLH, E(spl)m7-HLH, E(spl)m8-HLH, E(spl)malpha-BFM,
E(spl)mbeta-HLH, E(spl)mgamma-HLH, E23, E2f1, E5, east, ebd1, ec, EcR, eEF1alpha1, Egfr, Eglp4, egr, eIF2Bbeta, eIF4E1, eIF6, Eip63E, Eip74EF, Eip75B, elav, elB, Elp5, Elp6, emc, emp,
ems, en, Ent2, erm, eya, eyg, Fatp3, FBgn0001981, FBgn0003328, FBgn0004364, FBgn0025683, FBgn0037010, FBgn0050497, FBgn0261353, FBgn0261381, FBgn0263039, FBgn0266526, FBgn0284250, Fbxl7, FER, fj, Fkbp14, Fmr1, fng, fok,
for, foxo, fray, fs(1)h, ft, ftz-f1, fus, fz, fz2, Gadd45, Galphaf, Galphao, Galt, gce, Gdap2, GEFmeso, gem, gish, GlcAT-S, glo, Glut1, Glut4EF, Glyp, goe, Gpdh1,
Gprk2, Grip, grn, Gs1, Gs2, Gsc, GstD1, GstE12, Gug, Gyc76C, Gycalpha99B, H15, ham, HDAC1, HDAC6, Hers, Hex-A, hid, HmgD, HmgZ, Hmt4-20, HnRNP-K, Hph, Hr3, Hr38,
Hr4, Hrd3, hry, Hs2st, Hsp22, Hsp70Ba, htl, hts, hwt, imd, Imp, Indy, INPP5E, InR, insb, insc, IntS6, inv, Inx2, Inx3, IP3K1, Ip6k, Irk1, jar, jbug,
JhI-21, jim, Jupiter, jvl, Kah, Kank, kay, Kdm4B, kirre, klg, klu, KP78a, KP78b, Kr, ktub, kuz, l(1)G0320, l(1)G0469, l(3)neo38, LanA, larp, lawc, lbe, lbl, lbm,
Lim1, lin-28, lin-52, Liprin-gamma, Lk6, Lmx1a, lncRNA:CR30055, lncRNA:CR31840, lncRNA:CR32027, lncRNA:CR32218, lncRNA:CR32582, lncRNA:CR33218, lncRNA:CR33987, lncRNA:CR42549, lncRNA:CR42719, lncRNA:CR42794, lncRNA:CR43314, lncRNA:CR43459, lncRNA:CR43626, lncRNA:CR43641, lncRNA:CR43642, lncRNA:CR43719, lncRNA:CR43751, lncRNA:CR43837, lncRNA:CR43907,
lncRNA:CR43929, lncRNA:CR43945, lncRNA:CR44206, lncRNA:CR44299, lncRNA:CR44499, lncRNA:CR44619, lncRNA:CR44667, lncRNA:CR44697, lncRNA:CR44713, lncRNA:CR44733, lncRNA:CR44758, lncRNA:CR44760, lncRNA:CR44810, lncRNA:CR44868, lncRNA:CR44904, lncRNA:CR44933, lncRNA:CR44974, lncRNA:CR44999, lncRNA:CR45265, lncRNA:CR45363, lncRNA:CR45388, lncRNA:CR45400, lncRNA:CR45418, lncRNA:CR45552, lncRNA:CR45564,
lncRNA:CR45595, lncRNA:CR45609, lncRNA:CR45650, lncRNA:CR45681, lncRNA:CR45793, lncRNA:CR45805, lncRNA:CR45962, lncRNA:CR46056, lncRNA:CR46090, lncRNA:CR46258, lncRNA:iab8, lola, Lon, Lpin, LpR2, Lrt, ltl, mab-21, Mad, magu, mam, mars, Mcr, Mct1, MED15,
MED8, mei-P26, melt, Men, Mes2, MESR4, metro, Mettl3, mew, MFS10, MFS14, MFS18, mgl, mid, miple2, mir-2496, mir-282, mir-4955, mir-4962, mir-4968, mir-4978, mir-4981, mir-4985, mir-9374, mir-9377,
mirr, mlt, Mnt, Mob2, Moe, mol, moody, mor, mrj, Mrp4, mRpL13, mRpL23, mRpL41, mRpL53, Mrtf, msi, Msp300, mspo, MsrA, mt:ND4L, mt:tRNA:Pro-TGG, mt:tRNA:Ser-TGA, mthl5, mub, mura,
Mvl, Myc, MYPT-75D, mys, Nadk1a, Naprt, Ndae1, nebu, nej, neur, NFAT, nkd, noc, nocte, Nost, Notum, nrv1, Nt5b, Ntan1, NTPase, Nuak, nub, Nubp2, nuf, numb,
Nup205, Nup37, Oatp74D, Obp99b, oc, Ocho, Octalpha2R, ogre, olf413, omd, Or88a, orion, ovo, Pak, Pax, PCB, Pcyt1, Pde6, Pde8, Pdk1, pdm2, pdm3, Pdp1, peb, pes,
Pex11ab, Pez, Pgk, PGRP-LE, ph-d, ph-p, phu, pico, PIG-F, PIG-K, pigs, Pino, Pits, pk, Plc21C, Plp, PNPase, pnt, PolE1, Polr3B, PolrMT, Poxm, pre-lola-G, PRL-1, Prp16,
Prps, Prx6c, ps, Psc, ptc, Ptp36E, Ptp99A, Ptpmeg2, PTPMT1, Ptx1, puc, pum, Pur-alpha, Pvf1, px, pxb, pyd, RabGGTa, Rac1, Rac2, Rack1, RanGAP, Rap1, RasGAP1, raw,
Rbp9, rdgA, Rdh, rdx, red, Reg-5, Regnase-1, REPTOR, Rgk1, Rgl, rhea, Rho1, RhoGAP18B, RhoGAPp190, RhoL, rib, Ric, rictor, Ripalpha, RnpS1, ro, rols, RpL10Ab, RpL18A, RpL34b,
RpL7, RpL7-like, RpL7A, rpr, RpS27, RpS28b, Rtel1, Rtnl1, run, RyR, salm, salr, Sam-S, Samuel, sas, sbb, Scr, Scsalpha2, scyl, sd, sea, Sema5c, sesB, Sfp26Ad, Sfxn2,
sgg, shakB, shep, shn, shot, Shrm, sima, Sin3A, siz, SK, skd, SkpA, sktl, sky, slo, sls, sm, smid, smp-30, Sms, SMSr, sna, SNF4Agamma, snoRNA:CG43051-a, snoRNA:Dek-a,
snoRNA:Me28S-A1322, snoRNA:Me28S-G3255a, snoRNA:Or-aca5, snoRNA:Psi18S-920, snoRNA:Psi28S-2949, snRNA:7SKa, sns, Snx3, so, sob, sog, SoxN, sp3, spi, Spn43Aa, spri, spz, sqz, sr, Src64B, srp, Ssl1, stg, stv, stwl,
Su(z)2, svp, Sxl, T48, tacc, tai, tal-1A, tal-2A, tal-3A, tal-AA, tara, Tcs5, tei, Ten-a, Ten-m, Tet, Thor, tio, tkv, Tl, Tlk, tll, Tmhs, tmod, Tob,
toc, Toll-6, Toll-7, Tollo, Tom, tou, TP53INP, Traf4, TRAM, trbl, Treh, Tret1-1, Trf2, trh, Trmt6, trn, tRNA:Ile-TAT-1-1, tRNA:Ile-TAT-1-2, tRNA:iMet-CAT-1-4, tRNA:iMet-CAT-1-5, tRNA:Thr-AGT-1-4, trol, Trp1, Try29F, tsh,
ttk, tun, tup, tutl, tws, UbcE2H, Ubqn, Ubx, Ude, Ugalt, Ugt302C1, Ugt316A1, Uhg4, unc-4, unc-5, upd1, upd2, ush, Vha100-2, Vha16-1, Vha16-5, Vha55, vn, Vps33B, Vps39,
vvl, wapl, wdp, wech, wit, wnd, wrd, wun, wun2, Xrp1, yin, yuri, Zasp52, zfh1, zfh2, zld, zormin
